Organism: Homo sapiens
Source: Alliance of Genome Resources disease annotations
Evidence codes: IAGP association of genotype and phenotype

Associated genes (1):
- APOA5 (apolipoprotein A5): implicated, IAGP

Disease: hyperlipoproteinemia type V
A severe type of hyperlipidemia, sometimes familial, that is characterized by the elevation of both plasma CHYLOMICRONS and TRIGLYCERIDES contained in VERY-LOW-DENSITY LIPOPROTEINS. Type V hyperlipoproteinemia is often associated with DIABETES MELLITUS and is not caused by reduced LIPOPROTEIN LIPASE activity as in HYPERLIPOPROTEINEMIA TYPE I .
Identifier: DOID:1171
Synonyms: familial hyperlipoproteinemia type 5; familial hyperlipoproteinemia type V; Fredrickson type V lipaemia; hyperchylomicronemia late onset; Hyperchylomicronemia With Hyperprebetalipoproteinemia, Familial; Hyperlipemia, Combined Fat And Carbohydrate Induced
Parent terms: is a familial hyperlipidemia; is a Hypertriglyceridemia; is a Hyperlipoproteinemias
